# translation reinitiation

Organism: Bos taurus
Source: Gene Ontology annotations
Aspect: biological process
Evidence codes: IBA biological aspect of ancestor; IEA electronic annotation; ISS sequence or structural similarity

A gene-specific translational control mechanism where the small ribosomal subunit remains attached to the mRNA following termination of translation, then resumes scanning on the same mRNA molecule and initiates again at a downstream start site. Reinitiation depends on de novo recruitment of the ternary complex that is required to recognize the next AUG codon.

Genes annotated directly (3):
- DENR (density regulated re-initiation and release factor): involved in, IBA
- LOC515358 (uncharacterized LOC515358): involved in, IEA
- MCTS1 (MCTS1 re-initiation and release factor): involved in, ISS; IBA; IEA

Identifier: GO:0002188
Parent terms: is a cytoplasmic translational initiation
